Organism: Rattus norvegicus
Source: Rat Genome Database disease ontology annotations
Evidence codes: ISO sequence orthology

Genes annotated directly (1):
- Ccr5 (C-C motif chemokine receptor 5): ISO from CTD | susceptibility, ISO from OMIM

Disease: type 1 diabetes mellitus 22
A type 1 diabetes mellitus that has material basis in mutation of the CCR5 gene on chromosome 3p21.31.
Identifier: DOID:0110759
Synonyms: IDDM22; insulin-dependent diabetes mellitus 22; T1D22
Parent terms: is a type 1 diabetes mellitus
